negative regulation of neural precursor cell proliferation
Canis lupus familiaris, Gene Ontology annotations

Any process that stops, prevents, or reduces the frequency, rate or extent of neural precursor cell proliferation.

Identifier: GO:2000178
Parent terms: is a negative regulation of cell population proliferation; is a regulation of neural precursor cell proliferation
Regulates: negatively regulates neural precursor cell proliferation
Child terms with annotated genes: negative regulation of oligodendrocyte progenitor proliferation (1); negative regulation of cell proliferation in midbrain (1)
Aspect: biological process
Evidence codes: IEA electronic annotation

Genes annotated directly (1):
- APPL2 (adaptor protein, phosphotyrosine interacting with PH domain and leucine zipper 2): involved in, IEA

Further genes annotated to more specific terms (2):
CNTFR, WNT5A
